# CCDC90B

Organism: Homo sapiens
Source: miEAA, NPInter mature

microRNAs (25):
hsa-miR-1228-3p, hsa-miR-1283, hsa-miR-144-3p, hsa-miR-146a-3p, hsa-miR-146b-5p, hsa-miR-1537-3p, hsa-miR-16-2-3p, hsa-miR-195-3p, hsa-miR-2277-3p, hsa-miR-329-3p, hsa-miR-342-3p, hsa-miR-362-3p, hsa-miR-365a-3p, hsa-miR-365b-3p, hsa-miR-371a-3p, hsa-miR-374a-3p, hsa-miR-374b-3p, hsa-miR-377-3p, hsa-miR-495-3p, hsa-miR-532-3p, hsa-miR-542-3p, hsa-miR-5688, hsa-miR-7153-5p, hsa-miR-744-3p, hsa-miR-96-5p
